Autoimmune Inflammation Of Skeletal Muscle
Homo sapiens, Harmonizome dataset DisGeNET Gene-Disease Associations

Link: https://www.disgenet.org/browser/0/1/0/C2732697
Set type: disease
Association: gene-disease associations curated from genetic association studies
Measurement: genetic association by data aggregation from genome-wide association and other genetic association studies

Genes (9):
- CD34 (CD34 molecule)
- IL17A (interleukin 17A)
- SMAD3 (SMAD family member 3)
- NFE2L2 (NFE2 like bZIP transcription factor 2)
- IL37 (interleukin 37)
- FOXO3 (forkhead box O3)
- MUC5B (mucin 5B, oligomeric mucus/gel-forming)
- GABPA (GA binding protein transcription factor subunit alpha)
- IL23A (interleukin 23 subunit alpha)
